# clathrin coat of trans-Golgi network vesicle

Organism: Bos taurus
Source: Gene Ontology annotations
Aspect: cellular component
Evidence codes: IBA biological aspect of ancestor; IEA electronic annotation

A clathrin coat found on a vesicle of the trans-Golgi network.

Genes annotated directly (4):
- CLTA (clathrin light chain A): part of, IEA
- CLTB (clathrin light chain B): part of, IEA
- CLTC (clathrin heavy chain): part of, IEA
- SYNRG (synergin gamma): part of, IBA

Further genes annotated to more specific terms (10):
AP1M1 AP1S1 SLC18A3 AP1M2 AP1S3 AP2B1 AP1G2 CLBA1 AP1S2 AP1G1

Identifier: GO:0030130
Synonyms: clathrin coat of TGN vesicle
Parent terms: is a clathrin vesicle coat; part of Golgi apparatus; part of trans-Golgi network transport vesicle membrane
Child terms with annotated genes: AP-1 adaptor complex (10)
